Transcription factor: ZNF479 (zinc finger protein 479)
Species: Homo sapiens
Database: ChEA3 tissue library, all tissues
Content: genes co-expressed with the factor in samples of this tissue

Co-expressed genes (300):
HNRNPCL1, MBD3L2, PRAMEF4, PRAMEF5, ZSCAN5B, PRAMEF11, PRSS58, PRAMEF25, MBD3L3, PRAMEF14, HNRNPCL4, PRAMEF22, DUXA, PRAMEF15, ZSCAN4, RP11-321E2.13, LEUTX, TPRX1, HNRNPCL2, PRAMEF6, CTB-25J19.1, C1DP4, PFDN6, PRAMEF19, MAN1A2,
KLF17, SSU72L2, RNF17, SSU72L5, RP11-432M8.17, PRAMEF17, RP11-1110J8.1, FOXR1, RP11-104C4.6, SLC2A3P1, SPMIP9, RP11-554D14.4, PRAMEF18, C1DP2, RP11-605P22.1, SSU72L4, ZNF735, RP11-257K9.8, TRIM43B, ZNF679, PRAMEF9, KRT26, RP11-88I21.1, IL17B, PCGF1,
TRIM53BP, ZNF280A, ZNF705EP, ZNF723, NDUFB9P1, KHDC1P1, ANKRD26P1, TRIM53AP, KHDC3L, NAXD, LYPD4, RP11-777B9.4, PRAMEF1, ATE1OSP, TRIM43CP, NUDT10, RP11-373E16.1, SKA2P1, PRAMEF27, KRTAP16-1, FAM151A, CALM2P4, PRAMEF20, RP11-116B19.2, RP11-366M4.19,
ANKS3, RBMY1A1, RP11-142L4.2, DNAJA1P2, RANP8, RP1-191J18.65, COL26A1, SSU72L6, DPPA5, TRIM43, MSH5, RNF214, ZNF721, HMGB1P12, CRIPAK, RFPL4A, BRDT, MAP2K1P1, TMEM126A, MYT1, RP13-926M18.1, RP11-432M8.11, EEF1B2P6, PRAMEF12, NBPF17P,
KHDC1L, ARGFX, RGPD1, CTC-441N14.4, PKD1L3, AC007563.4, RP11-395L14.17, ZNF296, RP11-319C21.1, GOLM2P1, ZP4, H1-7, RPS6P21, RP11-1217F2.22, RPL31P2, TRIM49, FBXO44, FABP5P10, ZNF35, HDGFL1, RPL21P47, IGSF22, SAP18, BIK, TRIM51BP,
RP11-90D4.4, SSX2, GRK6P1, KHDC1, GUCD1, MTCO3P11, RPL12P14, LRRC37A9P, ARL4D, LUZP4, RGPD3, POGLUT1, PSG7, RPL15P3, CTD-2331H12.8, ATG5, NXPH1, FIGLA, AC091654.7, CDNF, LHX2, ADAM21, XRCC4, NAA11, SPMAP2,
RP11-134F2.8, ZIM3, RP11-6C10.1, HNRNPCP6, RPS27P20, CALM2P3, CYP1A2, LL0XNC01-221F2.2, DPPA3P2, PABPN1L, SPESP1, TOP3BP1, RP11-9E13.4, TRIM49D1, ZNF292, TRIM49D2, ZNF846, RP11-341D18.2, EEF1B2P1, OVOS2P, RP11-271K11.5, FAHD2B, RFPL4B, RP4-614O4.11, YWHABP2,
RP11-24M17.3, ATG3, RPL7P54, OXT, TRIM60, DPPA2, RP11-438L7.3, RPL12P15, HRAS, OR8G5, MTND4P35, MEIKIN, RP11-423E7.1, ZFP91-CNTF, KLHDC10, AC016691.2, ANKRD30BP3, TRIM53CP, CHRNB2, SSX2B, CCDC178, HTR3C, RP1-303A1.1, AC009060.1, PRR20C,
CHCHD2P2, SCAND3P1, GIP, CTAGE1, CCNA1, ZNF833P, RP11-432M8.8, RP11-445N18.3, RFPL1, CTC-444N24.9, ACTL8, EVI5L, RPL21P112, NANOGNB, RP11-831H9.11, RPL32P29, ZFPM1, NDUFB9P2, KDM4E, ST7, RPL6P7, AC019070.1, CTD-3214H19.12, SPG7, OR7E104P,
XX-CR54.1, SNRPE, LRRC38, SPMAP1, TRBJ2-4, RP11-309P22.1, RPL5P25, MAIP1, CCNE1, TMEM138, MEIOC, CFAP53, RPS15AP24, TRBV6-5, CLK4, FMR1NB, PRR23D1, SNUPN, RPSAP17, RPS13, ZNF534, ZNF728, KLHL14, RPSAP39, GOT2P2,
GDF9, CH17-13I23.3, RPS24P17, VMA12, MAGEB3, DCAF4L2, AC073072.7, SPZ1, CTA-276O3.4, TRBJ2-3, OR4C2P, ST13P20, RNF7P1, AC008810.1, AL135745.1, ZP2, UBE2U, CYP2AC1P, RP11-180I4.1, SLC35A5, RP1-89D4.1, FRG1KP, RBM46, CALM1P1, MAGEA11,
TRIM49C, VCY, VCY1B, OOEP, OR10AA1P, CSNK1A1L, RP4-814D15.1, SIAH1, DMRTA1, TRIM51, SPATA31A1, DAZL, RP11-526D8.7, KCNV2, FRG2B, GALNTL5, AC092798.2, VN1R87P, GXYLT1P5, TEKT5, TSKS, HCRT, PPIAP11, RPL5P18, HIPK4
